ectoderm formation (GO:0001705)
Danio rerio, FishEnrichr library GO Biological Process GeneRIF Predicted zscore

Set type: genes predicted for the term from their co-expression with genes already linked to it

Genes (81):
ajuba, akap12b, akt2, alcamb, amotl2a, apela, arf1, bmp2b, boc, ccnd1, cdon, cemip2, col18a1a, creb3l2, ctcf, ctnna1, cyp26a1, ddx39ab, dkc1, dld, dlx3b, dvl2, efnb2b, eif4ebp3l, elavl1a,
ephb4b, esco2, etv4, fbl, fgf3, fgfr1a, fzd7a, gata6, gpc4, gsc, gspt1l, hcfc1a, hdac1, hmcn2, id1, ism1, krt8, lamb1a, metap2b, ncaph, nog1, nolc1, nucleolin, panx1a, pard6gb,
pcna, pes1, pip5k1aa, plod1a, pou5f3, prpf8, rac1a, rarab, ror2, ryk, sae1, sall4, sfrp1a, slc16a1b, slc43a1a, smad5, smarca4a, smo, snai1a, snu13b, sox19a, ssrp1a, tbx16, tp53, utp25,
vangl2, vclb, wls, wnt5b, yap1, ybx1
